# positive regulation of icosanoid secretion (GO:0032305)

Organism: Homo sapiens
Source: miEAA, GO Annotations indirect mature

microRNAs (39):
hsa-miR-1270, hsa-miR-1293, hsa-miR-211-3p, hsa-miR-26b-5p, hsa-miR-3127-5p, hsa-miR-3154, hsa-miR-3185, hsa-miR-363-5p, hsa-miR-3665, hsa-miR-4270, hsa-miR-4441, hsa-miR-4483, hsa-miR-4514, hsa-miR-4683, hsa-miR-4690-5p, hsa-miR-4692, hsa-miR-4736, hsa-miR-4747-5p, hsa-miR-4781-3p, hsa-miR-506-5p, hsa-miR-5196-5p, hsa-miR-541-3p, hsa-miR-6134, hsa-miR-620, hsa-miR-654-5p,
hsa-miR-6745, hsa-miR-6748-5p, hsa-miR-6754-5p, hsa-miR-6756-5p, hsa-miR-6757-5p, hsa-miR-6766-5p, hsa-miR-6769a-5p, hsa-miR-6769b-5p, hsa-miR-6808-5p, hsa-miR-6880-5p, hsa-miR-6893-5p, hsa-miR-7515, hsa-miR-940, hsa-miR-9500
